GO term: protein phosphatase type 2A complex
Species: Drosophila melanogaster
Database: Gene Ontology annotations
Description: A protein complex that has protein serine/threonine phosphatase activity that is polycation-stimulated (PCS), being directly stimulated by protamine, polylysine, or histone H1; it constitutes a subclass of several enzymes activated by different histones and polylysine, and consists of catalytic, scaffolding, and regulatory subunits. The catalytic and scaffolding subunits form the core enzyme, and the holoenzyme also includes the regulatory subunit.
Identifier: GO:0000159
Synonyms: PP2A complex
Parent terms: is a protein serine/threonine phosphatase complex
Aspect: cellular component
Evidence codes: IBA biological aspect of ancestor; IDA direct assay; IEA electronic annotation; IPI physical interaction; ISS sequence or structural similarity; NAS non-traceable author statement

Genes annotated directly (7):
- CG32568 (uncharacterized protein): part of, IEA; IBA
- Pp2A-29B (Protein phosphatase 2A at 29B): part of, IPI PMID:33836042; NAS PMID:34297127; IBA; IEA; 1 more
- Tap42 (Two A-associated protein of 42kDa): part of, IDA PMID:22701670
- mts (microtubule star): part of, IPI PMID:33836042; NAS PMID:34297127; ISS PMID:1320961
- tws (twins): part of, IPI PMID:33836042; IEA; ISS; IBA
- wrd (well-rounded): part of, NAS PMID:34297127; IEA; IBA
- wdb (widerborst): part of, NAS PMID:34297127; IEA; IBA

Genes annotated directly: part of, IBA (4):
- CG4733 (uncharacterized protein)
- CG8509 (uncharacterized protein)
- Ptpa (Phosphotyrosyl phosphatase activator)
- CG2104 (uncharacterized protein)
